Organism: Homo sapiens
Source: miEAA, miRTarBase mature

microRNAs (2):
hsa-miR-32-5p, hsa-miR-335-5p

microRNA set: RPE65
